# MS(WBbt:0004458)

Organism: Caenorhabditis elegans
Source: WormEnrichr library Anatomic Associations WormBase 2018
Set type: genes associated with an anatomical structure

Genes (22):
- sdz-36 (SKN-1 Dependent Zygotic transcript)
- plp-1 (Transcriptional activator plp-1)
- sdz-4 (F-box domain-containing protein)
- hlh-29 (BHLH domain-containing protein)
- scc-1 (Sister chromatid cohesion protein 1)
- mrg-1 (Mortality factor related protein 1)
- hlh-28 (BHLH domain-containing protein)
- med-2 (GATA-type domain-containing protein)
- sem-2 (Transcription factor sem-2)
- sdz-31 (SKN-1 Dependent Zygotic transcript)
- sun-1 (Sun domain-containing protein 1)
- nhr-2 (Nuclear hormone receptor family member nhr-2)
- sdz-1 (Skn-1 dependent zygotic transcript 1 protein)
- ftt-2 (14-3-3 domain-containing protein;14-3-3-like protein 2)
- sdz-33 (F-box associated domain-containing protein sdz-33)
- hlh-25 (Helix-loop-helix protein 25)
- inx-3 (Innexin-3)
- mes-3 (Polycomb protein mes-3)
- tbx-35 (T-box transcription factor tbx-35)
- hlh-27 (BHLH domain-containing protein)
- med-1 (GATA-type domain-containing protein)
- nit-1 (CN hydrolase domain-containing protein)
